# Defective proboscis extension response (DPR)

Organism: Drosophila melanogaster
Source: FlyBase gene groups

Members (21):
- dpr13 (defective proboscis extension response 13)
- dpr18 (defective proboscis extension response 18)
- dpr9 (defective proboscis extension response 9)
- dpr12 (defective proboscis extension response 12)
- dpr20 (defective proboscis extension response 20)
- dpr10 (defective proboscis extension response 10)
- dpr7 (defective proboscis extension response 7)
- dpr21 (defective proboscis extension response 21)
- dpr4 (defective proboscis extension response 4)
- dpr11 (defective proboscis extension response 11)
- dpr5 (defective proboscis extension response 5)
- dpr17 (defective proboscis extension response 17)
- dpr1 (defective proboscis extension response 1)
- dpr2 (defective proboscis extension response 2)
- dpr8 (defective proboscis extension response 8)
- dpr3 (defective proboscis extension response 3)
- dpr16 (defective proboscis extension response 16)
- dpr6 (defective proboscis extension response 6)
- dpr15 (defective proboscis extension response 15)
- dpr19 (defective proboscis extension response 19)
- dpr14 (defective proboscis extension response 14)

Identifier: FBgg0000529
Parent terms: subgroup of Wirins (WRN)
